Organism: Mus musculus
Source: miEAA, GO Annotations indirect mature

microRNAs (11):
- mmu-miR-425-5p
- mmu-miR-10a-5p
- mmu-miR-3072-3p
- mmu-miR-339-5p
- mmu-miR-743a-3p
- mmu-miR-665-3p
- mmu-miR-743b-3p
- mmu-miR-3073a-5p
- mmu-miR-706
- mmu-miR-10b-5p
- mmu-miR-331-3p

microRNA set: sister chromatid segregation (GO:0000819)
